GO term: eukaryotic translation initiation factor 3 complex
Species: Sus scrofa
Database: Gene Ontology annotations
Description: A complex of several polypeptides that plays at least two important roles in protein synthesis: First, eIF3 binds to the 40S ribosome and facilitates loading of the Met-tRNA/eIF2.GTP ternary complex to form the 43S preinitiation complex. Subsequently, eIF3 apparently assists eIF4 in recruiting mRNAs to the 43S complex. The eIF3 complex contains five conserved core subunits, and may contain several additional proteins; the non-core subunits are thought to mediate association of the complex with specific sets of mRNAs.
Identifier: GO:0005852
Synonyms: eIF-3; eIF3
Parent terms: is a protein-containing complex; part of cytoplasm
Child terms with annotated genes: eukaryotic translation initiation factor 3 complex, eIF3e (2); eukaryotic translation initiation factor 3 complex, eIF3m (7)
Aspect: cellular component
Evidence codes: IBA biological aspect of ancestor; IEA electronic annotation

Genes annotated directly (1):
- DDX3X (DEAD-box helicase 3 X-linked): colocalizes with, IEA

Genes annotated directly: part of, IEA; IBA (5):
- EIF3C
- EIF3D (eukaryotic translation initiation factor 3 subunit D)
- EIF3H (eukaryotic translation initiation factor 3 subunit H)
- EIF3K (eukaryotic translation initiation factor 3 subunit K)
- EIF3M (eukaryotic translation initiation factor 3 subunit M)

Genes annotated directly: part of, IEA (8):
EIF3I, LOC102161719, EIF3F, EIF3G, EIF3E, EIF3A, EIF3L, EIF3J
